# UGCAAAG

Organism: Homo sapiens
Source: miEAA, miRBase Seed family mature

microRNAs (2):
hsa-miR-518a-5p, hsa-miR-527
